Organism: Caenorhabditis elegans
Source: Gene Ontology annotations
Aspect: biological process
Evidence codes: IBA biological aspect of ancestor; IMP mutant phenotype

Genes annotated directly (2):
- nud-2 (Protein nud-2): involved in, IBA
- lis-1 (Lissencephaly-1 homolog): involved in, IMP PMID:15331665

GO term: mitotic centrosome separation
Separation of duplicated centrosome components at the beginning of mitosis. The centriole pair within each centrosome becomes part of a separate microtubule organizing center that nucleates a radial array of microtubules called an aster. The two asters move to opposite sides of the nucleus to form the two poles of the mitotic spindle.
Identifier: GO:0007100
Parent terms: is a centrosome separation; is a mitotic cell cycle process; part of mitotic nuclear division
